Organism: Xenopus tropicalis
Source: Alliance of Genome Resources disease annotations
Evidence codes: IEA electronic annotation

Associated genes (1):
- c8a (complement C8 alpha chain): implicated via orthology, IEA based on C8A (Hsa)

Disease: type I complement component 8 deficiency
A complement deficiency that is characterized by deficiency of the alpha subunit of complement protein 8, which causes increased susceptibility to recurrent bacterial infections, especially to Neisseria meningitidis, and has material basis in autosomal recessive inheritance of mutation in the C8A gene, which produces the alpha subunit of complement component 8 important in forming membrane attack complexes.
Identifier: DOID:0060301
Synonyms: C8AG DEFICIENCY; C8 ALPHA-GAMMA DEFICIENCY; C8A-RELATED CONDITION; C8D1; C8 deficiency type I
Parent terms: is a hypersensitivity reaction type III disease; is a complement deficiency
